hypertrophic cardiomyopathy 2
Danio rerio, Alliance of Genome Resources disease annotations

A familial hypertrophic cardiomyopathy that has material basis in heterozygous mutation in the cardiac troponin-T2 gene (TNNT2).

Identifier: DOID:0110308
Synonyms: cardiomyopathy familial hypertrophic 2; CMH2
Parent terms: is a familial hypertrophic cardiomyopathy
Evidence codes: IEA electronic annotation

Associated genes (4):
- tnnt2e (troponin T2e, cardiac): implicated via orthology, IEA based on Tnnt2 (Mmu)
- tnnt2a (troponin T type 2a (cardiac)): implicated via orthology, IEA based on TNNT2 (Hsa), Tnnt2 (Mmu)
- tnnt2c (troponin T2c, cardiac): implicated via orthology, IEA based on TNNT2 (Hsa), Tnnt2 (Mmu)
- tnnt2b (troponin T type 2b (cardiac)): implicated via orthology, IEA based on TNNT2 (Hsa), Tnnt2 (Mmu)
